type B pancreatic cell differentiation
Macaca mulatta, Gene Ontology annotations

The process in which relatively unspecialized cells acquire specialized structural and/or functional features of a type B pancreatic cell. A type B pancreatic cell is a cell located towards center of the islets of Langerhans that secretes insulin.

Identifier: GO:0003309
Synonyms: pancreatic B cell differentiation; pancreatic beta cell differentiation
Parent terms: is a enteroendocrine cell differentiation; part of endocrine pancreas development
Child terms with annotated genes: type B pancreatic cell development (8)
Aspect: biological process
Evidence codes: IBA biological aspect of ancestor; IEA electronic annotation

Genes annotated directly (6):
- INSM1 (INSM transcriptional repressor 1): involved in, IEA
- MNX1 (motor neuron and pancreas homeobox 1): involved in, IBA
- PAX4 (paired box 4): involved in, IBA; IEA
- PAX6 (paired box 6): involved in, IBA
- PDX1 (pancreatic and duodenal homeobox 1): involved in, IBA; IEA
- RFX6 (regulatory factor X6): involved in, IEA

Further genes annotated to more specific terms (8):
ANKRD55, RFX3, CDK6, BMP5, BMP6, DLL1, BMP4, CDH2
